Gene set: CETN2
Species: Homo sapiens
Database: Enrichr library BioPlex 2017
Set type: proteins that physically interact with the named protein or belong to its complex
Resource: http://bioplex.hms.harvard.edu/

Genes (17):
- APLF (aprataxin and PNKP like factor)
- ATG14 (autophagy related 14)
- BCKDK (branched chain keto acid dehydrogenase kinase)
- CETN1 (centrin 1)
- DCAF12L2 (DDB1 and CUL4 associated factor 12 like 2)
- DNAH14 (dynein axonemal heavy chain 14)
- FBXL13 (F-box and leucine rich repeat protein 13)
- H2AX (H2A.X variant histone)
- H2BC1 (H2B clustered histone 1)
- IL6R (interleukin 6 receptor)
- LRRC39 (leucine rich repeat containing 39)
- MACROD1 (mono-ADP ribosylhydrolase 1)
- POC5 (POC5 centriolar protein)
- RNF146 (ring finger protein 146)
- RPA2 (replication protein A2)
- USP44 (ubiquitin specific peptidase 44)
- XPC (XPC complex subunit, DNA damage recognition and repair factor)
